Organism: Caenorhabditis elegans
Source: Alliance of Genome Resources disease annotations
Evidence codes: IEA electronic annotation

Associated genes (7):
- cdc-48.1 (Transitional endoplasmic reticulum ATPase homolog 1): implicated via orthology, IEA based on VCP (Hsa)
- cdc-48.2 (Transitional endoplasmic reticulum ATPase homolog 2): implicated via orthology, IEA based on VCP (Hsa)
- gldi-4 (ZZ-type domain-containing protein): implicated via orthology, IEA based on SQSTM1 (Hsa), Sqstm1 (Mmu), sqstm1 (Dre)
- sqst-1 (ZZ-type domain-containing protein): implicated via orthology, IEA based on SQSTM1 (Hsa), Sqstm1 (Mmu), sqstm1 (Dre)
- sqst-2 (ZZ-type domain-containing protein): implicated via orthology, IEA based on SQSTM1 (Hsa), Sqstm1 (Mmu), sqstm1 (Dre)
- sqst-3 (ZZ-type domain-containing protein): implicated via orthology, IEA based on SQSTM1 (Hsa), Sqstm1 (Mmu), sqstm1 (Dre)
- sqst-4 (ZZ-type domain-containing protein): implicated via orthology, IEA based on SQSTM1 (Hsa), Sqstm1 (Mmu), sqstm1 (Dre)

Further genes annotated to more specific terms (6):
F56F11.4, hrpa-1, msi-1, nex-2, rme-2, rpt-6

Disease: Paget disease of bone
A bone formation disease that has material basis in hyperactive osteoclast which results in abnormal osteoblast bone formation located in skull, located in pelvis, located in vertebral column, located in set of limbs.
Identifier: DOID:5408
Synonyms: osseous Paget's disease; osteitis deformans; Paget's bone disease; Paget's disease of bone; Paget disease, bone; Paget disease of bone, familial
Parent terms: is a hyperostosis
Child terms with annotated genes: inclusion body myopathy with Paget disease of bone and frontotemporal dementia (8); Paget disease of bone 3 (5)
